Organism: Homo sapiens
Source: Gene Ontology annotations
Aspect: biological process
Evidence codes: IEA electronic annotation

Genes annotated directly (1):
- CFL1 (cofilin 1): involved in, IEA

GO term: positive regulation of barbed-end actin filament capping
Any process that activates or increases the frequency, rate or extent of barbed-end actin filament capping.
Identifier: GO:2000814
Synonyms: positive regulation of barbed-end actin capping activity; positive regulation of barbed-end F-actin capping activity; positive regulation of plus-end actin filament capping activity; positive regulation of plus-end F-actin capping activity
Parent terms: is a positive regulation of cellular component organization; is a regulation of barbed-end actin filament capping
Regulates: positively regulates barbed-end actin filament capping
